cerebrocostomandibular syndrome
Rattus norvegicus, Alliance of Genome Resources disease annotations

A syndrome characterized by severe micrognathia, posterior rib and palate defects, and often intellectual disability that has material basis in heterozygous mutation in SNRPB on 20p13.

Identifier: DOID:0111248
Synonyms: CCMS; CCM syndrome; cerebrocostomandibular-like syndrome; cerebro-costo-mandibular syndrome; rib gap defects with micrognathia; SNRPB-RELATED CONDITION
Parent terms: is a autosomal dominant disease; is a intellectual disability; is a syndrome; is a Micrognathism
Evidence codes: IEA electronic annotation

Associated genes (1):
- Snrpb (small nuclear ribonucleoprotein polypeptides B and B1): implicated via orthology, IEA based on SNRPB (Hsa), Snrpb (Mmu)
